Organism: Homo sapiens
Source: Enrichr library Rummagene signatures
Set type: gene sets mined from supplementary tables of open-access papers
Resource: https://rummagene.com/

Labelled down (40):
LCK, C1QBP, CENPF, LIG1, UBA2, LTA4H, HACE1, CALM1, ADK, PTDSS1, RRM1, TUBA1B, RAD54B, HMGB3, GLMN, TP53, XTBD1, GMPS, ALKBH2, UBE2C, SSRP1, MYB, RTTN, PRPF31, DCK,
BRD7, FDFT1, SNRPD1, INTS1, STAT5B, ACD, MCM5, CSK, ANXA11, LSM6, EXO1, HMGXB4, WDHD1, MND1, RAD54L

Gene list: PMC6756037-41375 2019 392 MOESM8 ESM.xlsx-PC Dn And EZH2o In prePB PB-Supplementary Table 5 Pathway Enrichment Analysis Of ChIP-annotation Genes Differentially Regulated In PCD
Study: PMC6756037
